Organism: Homo sapiens
Source: Probes & Drugs

Targets (10):
- ALDH1A1 (aldehyde dehydrogenase 1 family member A1): biochemical pActivity 4.95
- MAPT (microtubule associated protein tau): biochemical pActivity 4.8
- NPC1 (NPC intracellular cholesterol transporter 1): biochemical pActivity 6.25
- SMN1 (survival of motor neuron 1, telomeric): biochemical pActivity 5.5
- NFKB1 (nuclear factor kappa B subunit 1): biochemical pActivity 5.16
- L3MBTL1 (L3MBTL histone methyl-lysine binding protein 1): biochemical pActivity 4.5
- NFKB2 (nuclear factor kappa B subunit 2): biochemical pActivity 5.16
- RAB9A (RAB9A, member RAS oncogene family): biochemical pActivity 6.55
- RELA (RELA proto-oncogene, NF-kB subunit): biochemical pActivity 5.16
- RORC (RAR related orphan receptor C): biochemical pActivity 4.95

Compound: PD231316
